congenital bile acid synthesis defect 2
Rattus norvegicus, Alliance of Genome Resources disease annotations

A congenital bile acid synthesis defect characterized by rapid progession of severe cholestatic liver disease, decreased levels of chenodeoxycholic acid and cholic acid in the serum and urine, and malabsorption of fat and fat-soluble vitamins that has material basis in homozygous or compound heterozygous mutation in the AKR1D1 gene on chromosome 7q33.

Identifier: DOID:0111069
Synonyms: AKR1D1-RELATED CONDITION; AKR1D1-RELATED DISORDERS; Bile acid synthesis defect, congenital, 2; CBAS2; cholestasis with delta(4)-3-oxosteroid 5-beta-reductase deficiency; congenital bile acid synthesis defect type 2 (CBAS2)
Parent terms: is a congenital bile acid synthesis defect
Evidence codes: IEA electronic annotation

Associated genes (1):
- Akr1d1 (aldo-keto reductase family 1, member D1): implicated via orthology, IEA based on AKR1D1 (Hsa)
